negative regulation of intracellular cholesterol transport
Mus musculus, Gene Ontology annotations

Any process that stops, prevents, or reduces the frequency, rate or extent of the directed movement of cholesterol within cells.

Identifier: GO:0032384
Synonyms: down regulation of intracellular cholesterol transport; down-regulation of intracellular cholesterol transport; downregulation of intracellular cholesterol transport
Parent terms: is a negative regulation of cholesterol transport; is a negative regulation of intracellular sterol transport; is a regulation of intracellular cholesterol transport
Regulates: negatively regulates intracellular cholesterol transport
Child terms with annotated genes: negative regulation of receptor-mediated endocytosis involved in cholesterol transport (2)
Aspect: biological process
Evidence codes: ISO sequence orthology

Genes annotated directly (1):
- Abca2 (ATP-binding cassette, sub-family A member 2): acts upstream of, ISO

Further genes annotated to more specific terms (1):
- Pcsk9 (proprotein convertase subtilisin/kexin type 9)
